Gene set: TG(18:0/20:4(8Z,11Z,14Z,17Z)/20:4(5Z,8Z,11Z,14Z))
Species: Homo sapiens
Database: Harmonizome dataset HMDB Metabolites of Enzymes
Link: http://www.hmdb.ca/metabolites/HMDB45359
Set type: metabolite
Association: protein-metabolite associations by manual literature curation
Measurement: association by literature curation

Genes (34):
LIPF, CES1, APOC3, SLC27A1, APOA5, PLB1, PNLIPRP2, PNLIP, CD36, LIPG, MOGAT3, MOGAT1, MGLL, CPT1A, CPT2, MOGAT2, MTTP, DGAT1, APOA1, APOB, LPL, CPT1B, LIPC, PNPLA3, PNLIPRP1,
PNPLA4, APOE, CEL, LIPE, DGAT2, APOA4, CETP, LIPA, P4HB
